LINC02263
Homo sapiens, Enrichr library lncHUB lncRNA Co-Expression

Set type: genes whose expression correlates most with the named gene across public RNA-seq samples
Resource: https://amp.pharm.mssm.edu/lnchub/

Genes (100):
- CHMP4B (charged multivesicular body protein 4B)
- GRIN1 (glutamate ionotropic receptor NMDA type subunit 1)
- RASGRF2 (Ras protein specific guanine nucleotide releasing factor 2)
- SMIM43 (small integral membrane protein 43)
- NET1 (neuroepithelial cell transforming 1)
- SCN2B (sodium voltage-gated channel beta subunit 2)
- HIPK4 (homeodomain interacting protein kinase 4)
- SLC17A7 (solute carrier family 17 member 7)
- STX1A (syntaxin 1A)
- CACNG8 (calcium voltage-gated channel auxiliary subunit gamma 8)
- PLA2G2F (phospholipase A2 group IIF)
- TBR1 (T-box brain transcription factor 1)
- STX1B (syntaxin 1B)
- PRSS22 (serine protease 22)
- CHN1 (chimerin 1)
- CDA (cytidine deaminase)
- PHF24 (PHD finger protein 24)
- PHYHIP (phytanoyl-CoA 2-hydroxylase interacting protein)
- C2orf78 (chromosome 2 open reading frame 78)
- ZNF365 (zinc finger protein 365)
- GABRA4 (gamma-aminobutyric acid type A receptor subunit alpha4)
- SCN2A (sodium voltage-gated channel alpha subunit 2)
- SPTBN5 (spectrin beta, non-erythrocytic 5)
- IFNA13 (interferon alpha 13)
- SNAP25 (synaptosome associated protein 25)
- FERMT1 (FERM domain containing kindlin 1)
- MYT1L (myelin transcription factor 1 like)
- SLC4A10 (solute carrier family 4 member 10)
- SYN1 (synapsin I)
- HTR5A (5-hydroxytryptamine receptor 5A)
- C10orf55 (chromosome 10 putative open reading frame 55)
- NEUROD6 (neuronal differentiation 6)
- DNTTIP1 (deoxynucleotidyltransferase terminal interacting protein 1)
- BSN (bassoon presynaptic cytomatrix protein)
- CGB3 (chorionic gonadotropin subunit beta 3)
- SLC12A5 (solute carrier family 12 member 5)
- HPCA (hippocalcin)
- CACNG3 (calcium voltage-gated channel auxiliary subunit gamma 3)
- SRPX2 (sushi repeat containing protein X-linked 2)
- SYT16 (synaptotagmin 16)
- GRIN2B (glutamate ionotropic receptor NMDA type subunit 2B)
- HTR2A (5-hydroxytryptamine receptor 2A)
- ANXA2 (annexin A2)
- PACSIN1 (protein kinase C and casein kinase substrate in neurons 1)
- SLC6A7 (solute carrier family 6 member 7)
- RBFOX1 (RNA binding fox-1 homolog 1)
- PTK6 (protein tyrosine kinase 6)
- SNCB (synuclein beta)
- NCDN (neurochondrin)
- KCNA2 (potassium voltage-gated channel subfamily A member 2)
- PRKCG (protein kinase C gamma)
- IFNA1 (interferon alpha 1)
- VSNL1 (visinin like 1)
- NAPB (NSF attachment protein beta)
- CGB5 (chorionic gonadotropin subunit beta 5)
- FRG2C (FSHD region gene 2 family member C)
- SULT4A1 (sulfotransferase family 4A member 1)
- SOWAHB (sosondowah ankyrin repeat domain family member B)
- B3GNT3 (UDP-GlcNAc:betaGal beta-1,3-N-acetylglucosaminyltransferase 3)
- CAMK2A (calcium/calmodulin dependent protein kinase II alpha)
- FUT3 (fucosyltransferase 3 (Lewis blood group))
- SYN2 (synapsin II)
- DDN (dendrin)
- C11orf87 (chromosome 11 open reading frame 87)
- CAMK2N1 (calcium/calmodulin dependent protein kinase II inhibitor 1)
- R3HDML (R3H domain containing like)
- KIF5A (kinesin family member 5A)
- STPG4 (sperm-tail PG-rich repeat containing 4)
- TAFA1 (TAFA chemokine like family member 1)
- HPCAL4 (hippocalcin like 4)
- TMC7 (transmembrane channel like 7)
- PLEC (plectin)
- CEACAM6 (CEA cell adhesion molecule 6)
- KCNV1 (potassium voltage-gated channel modifier subfamily V member 1)
- PTPN5 (protein tyrosine phosphatase non-receptor type 5)
- ENC1 (ectodermal-neural cortex 1)
- FRMPD4 (FERM and PDZ domain containing 4)
- DNM1 (dynamin 1)
- PLAU (plasminogen activator, urokinase)
- CAMKV (CaM kinase like vesicle associated)
- AMIGO2 (adhesion molecule with Ig like domain 2)
- PRRT2 (proline rich transmembrane protein 2)
- KRT80 (keratin 80)
- MAP1A (microtubule associated protein 1A)
- CYP46A1 (cytochrome P450 family 46 subfamily A member 1)
- CDH17 (cadherin 17)
- COX19 (cytochrome c oxidase assembly factor COX19)
- NRGN (neurogranin)
- IDS (iduronate 2-sulfatase)
- MCHR2 (melanin concentrating hormone receptor 2)
- CLDN4 (claudin 4)
- CCK (cholecystokinin)
- CAMK2G (calcium/calmodulin dependent protein kinase II gamma)
- NEK3 (NIMA related kinase 3)
- KCNS2 (potassium voltage-gated channel modifier subfamily S member 2)
- ADAP1 (ArfGAP with dual PH domains 1)
- KCNJ9 (potassium inwardly rectifying channel subfamily J member 9)
- NSF (N-ethylmaleimide sensitive factor, vesicle fusing ATPase)
- NDFIP2 (Nedd4 family interacting protein 2)
- CREG2 (cellular repressor of E1A stimulated genes 2)
